Organism: Homo sapiens
Source: miEAA, NPInter precursor

microRNAs (1):
hsa-mir-24-1

microRNA set: ZCRB1
